hypomyelinating leukodystrophy 23
Mus musculus, Alliance of Genome Resources disease annotations

A hypomyelinating leukodystrophy characterized by ataxia, deafness, liver dysfunction, and dilated cardiomyopathy that has material basis in homozygous mutation in the RNF220 gene on chromosome 1p34. This disease results in death in the first or second decade of life.

Identifier: DOID:0070397
Synonyms: HLD23; Hypomyelinating Leukodystrophy 23 with Ataxia, Deafness, Liver Dysfunction, and Dilated Cardiomyopathy
Parent terms: is a autosomal recessive disease; is a hypomyelinating leukodystrophy
Evidence codes: IEA electronic annotation

Associated genes (1):
- Rnf220 (ring finger protein 220): implicated via orthology, IEA based on RNF220 (Hsa), Rnf220 (Dme)
